Organism: Drosophila melanogaster
Source: Gene Ontology annotations
Aspect: cellular component
Evidence codes: IBA biological aspect of ancestor

Genes annotated directly (1):
- Ssl1 (Suppressor of stem-loop mutation): part of, IBA

GO term: core TFIIH complex portion of holo TFIIH complex
The core TFIIH complex when it is part of the general transcription factor TFIIH.
Identifier: GO:0000438
Synonyms: SSL2-core TFIIH complex portion of holo TFIIH complex
Parent terms: is a transcription factor TFIIH core complex; part of transcription factor TFIIH holo complex
